GO term: positive regulation of calcium ion transport into cytosol
Species: Canis lupus familiaris
Database: Gene Ontology annotations
Description: Any process that increases the rate of the directed movement of calcium ions into the cytosol of a cell. The cytosol is that part of the cytoplasm that does not contain membranous or particulate subcellular components.
Identifier: GO:0010524
Parent terms: is a positive regulation of cytosolic calcium ion concentration; is a regulation of calcium ion transport into cytosol; is a positive regulation of calcium ion transmembrane transport
Regulates: positively regulates calcium ion transport into cytosol
Aspect: biological process
Evidence codes: IEA electronic annotation

Genes annotated directly (2):
- CAV1 (caveolin 1): involved in, IEA
- P2RX4 (purinergic receptor P2X 4): involved in, IEA
